GO term: positive regulation of cobalamin catabolic process
Species: Macaca mulatta
Database: Gene Ontology annotations
Description: Any process that activates or increases the frequency, rate or extent of a cobalamin (vitamin B12) catabolic process.
Identifier: GO:0106121
Parent terms: is a positive regulation of metabolic process; is a regulation of cobalamin catabolic process
Regulates: positively regulates cobalamin metabolic process
Aspect: biological process
Evidence codes: IEA electronic annotation

Genes annotated directly (1):
- CLYBL (citramalyl-CoA lyase): involved in, IEA
